Relations of Homo sapiens SAMD7 in curated interaction databases, through Pathway Commons

SAMD7 interacts with FAM168B (IntAct/BioGRID) [PMID 32296183]; FBP1 (IntAct/BioGRID) [PMID 28514442]; GAPDHS (IntAct/BioGRID) [PMID 26186194, 28514442, 33961781]; KIF1B (IntAct) [PMID 32814053]; KLHL15 (IntAct/BioGRID) [PMID 26186194, 28514442, 33961781]; KRTAP3-1 (IntAct/BioGRID) [PMID 32296183]; KRTAP6-2 (IntAct/BioGRID) [PMID 32296183]; KRTAP6-3 (BioGRID) [PMID 32296183]; OIP5 (IntAct/BioGRID) [PMID 32296183]; RNF11 (IntAct) [PMID 32814053]; SAMD11 (IntAct/BioGRID) [PMID 26186194, 28514442, 33961781]; SON (BioGRID) [PMID 26186194]; TSC1 (IntAct/BioGRID) [PMID 32296183]; WFS1 (IntAct) [PMID 32814053].